Organism: Mus musculus
Source: miEAA, GO Annotations indirect mature

microRNAs (4):
- mmu-miR-5107-5p
- mmu-miR-3067-5p
- mmu-miR-298-5p
- mmu-miR-3098-5p

microRNA set: cell envelope organization (GO:0043163)
